cytosolic large ribosomal subunit
Saccharomyces cerevisiae S288C, Gene Ontology annotations

The large subunit of a ribosome located in the cytosol.

Identifier: GO:0022625
Parent terms: is a large ribosomal subunit; part of cytosolic ribosome
Aspect: cellular component
Evidence codes: IBA biological aspect of ancestor; IDA direct assay; IEA electronic annotation; IPI physical interaction; NAS non-traceable author statement; TAS traceable author statement

Genes annotated directly (92):
- RPL13B (60S ribosomal protein eL13 RPL13B): part of, IDA PMID:11983894; IBA
- RPL31B (60S ribosomal protein eL31 RPL31B): part of, IDA PMID:18782943; IBA
- RPL23A (60S ribosomal protein uL14 RPL23A): part of, IDA PMID:11983894; IBA
- RPL28 (60S ribosomal protein uL15 RPL28): part of, IPI PMID:10404161; IDA PMID:22096102; IBA
- RPL19B (60S ribosomal protein eL19 RPL19B): part of, IDA PMID:11983894; IEA; IBA
- RPL38 (60S ribosomal protein eL38 RPL38): part of, IPI PMID:10404161; IDA PMID:11983894; IBA
- LSG1 (ribosome biogenesis GTPase LSG1): part of, IDA PMID:12773575
- RPL13A (60S ribosomal protein eL13 RPL13A): part of, IDA PMID:11983894; IBA
- RPL31A (60S ribosomal protein eL31 RPL31A): part of, IDA PMID:18782943; IBA
- RPL10 (60S ribosomal protein uL16 RPL10): part of, IPI PMID:10404161; IDA PMID:11983894; IBA
- RDN5-1 (5S ribosomal RNA): part of, IDA PMID:16047201
- RPL29 (60S ribosomal protein eL29 RPL29): part of, IPI PMID:10404161; IDA PMID:18782943; IBA
- RPL20A (60S ribosomal protein eL20 RPL20A): part of, IDA PMID:23874617; IBA
- RDN5-2 (5S ribosomal RNA): part of, IDA PMID:16047201
- RDN58-2 (5.8S ribosomal RNA): part of, TAS PMID:10690410
- RPL37A (60S ribosomal protein eL37 RPL37A): part of, IDA PMID:11983894; IBA
- RPL42B (60S ribosomal protein eL42 RPL42B): part of, IDA PMID:11983894; IBA; IEA
- RPL11B (60S ribosomal protein uL5 RPL11B): part of, IDA PMID:11983894; IBA
- RPL19A (60S ribosomal protein eL19 RPL19A): part of, IDA PMID:11983894; IEA; IBA
- RDN25-2 (25S ribosomal RNA): part of, TAS PMID:10690410
- RPL34A (60S ribosomal protein eL34 RPL34A): part of, IBA
- RDN25-1 (25S ribosomal RNA): part of, TAS PMID:10690410
- RPL1A (60S ribosomal protein uL1 RPL1A): part of, IDA PMID:11983894; IBA
- RPL21B (60S ribosomal protein eL21 RPL21B): part of, IDA PMID:11983894; IBA
- RPL30 (60S ribosomal protein eL30 RPL30): part of, IPI PMID:10404161; IDA PMID:22096102; IBA
- RPP2B (ribosomal protein P2 RPP2B): part of, IDA PMID:22096102; IEA
- RPL36A (60S ribosomal protein eL36 RPL36A): part of, IDA PMID:18782943; IBA
- RPL2B (60S ribosomal protein uL2 RPL2B): part of, IDA PMID:18782943; IBA; IEA
- RPL6B (60S ribosomal protein eL6 RPL6B): part of, IDA PMID:18782943; IBA
- RPL3 (60S ribosomal protein uL3 RPL3): part of, IPI PMID:10404161; IDA PMID:11983894; IBA
- RPL7B (60S ribosomal protein uL30 RPL7B): part of, IDA PMID:23874617; IBA
- RPL40A (ubiquitin-60S ribosomal protein eL40 RPL40A fusion protein): part of, IDA PMID:22096102
- RPL24A (60S ribosomal protein eL24 RPL24A): is active in, IDA PMID:11983894 | part of, IDA PMID:11983894; IBA
- RPL22A (60S ribosomal protein eL22 RPL22A): part of, IDA PMID:6814480; IEA
- RPL32 (60S ribosomal protein eL32 RPL32): part of, IPI PMID:10404161; IDA PMID:11983894; IBA
- RPL25 (60S ribosomal protein uL23 RPL25): part of, IDA PMID:11983894; IBA
- RPL27A (60S ribosomal protein eL27 RPL27A): part of, IDA PMID:11983894; IBA
- RPL14A (60S ribosomal protein eL14 RPL14A): part of, IDA PMID:11983894; IBA
- RPL15B (60S ribosomal protein eL15 RPL15B): part of, IDA PMID:6814480; IBA
- RPL15A (60S ribosomal protein eL15 RPL15A): part of, IDA PMID:6814480; IBA
- RPL41A (60S ribosomal protein eL41 RPL41A): part of, IDA PMID:18782943
- RPL26B (60S ribosomal protein uL24 RPL26B): part of, IDA PMID:18782943; IBA
- RPL8A (60S ribosomal protein eL8 RPL8A): part of, IDA PMID:11983894; IBA; IEA
- RDN5-3 (5S ribosomal RNA): part of, IDA PMID:16047201
- RPL18A (60S ribosomal protein eL18 RPL18A): part of, IDA PMID:11983894; IBA
- RPL33A (60S ribosomal protein eL33 RPL33A): part of, IDA PMID:18782943; IBA
- RPL7A (60S ribosomal protein uL30 RPL7A): part of, IDA PMID:18782943; IBA
- RPL23B (60S ribosomal protein uL14 RPL23B): part of, IDA PMID:11983894; IBA
- RPL35A (60S ribosomal protein uL29 RPL35A): part of, IDA PMID:11983894; IEA; IBA
- RPL35B (60S ribosomal protein uL29 RPL35B): part of, IDA PMID:11983894; IEA; IBA
- RPL12A (60S ribosomal protein uL11 RPL12A): part of, IDA PMID:11983894; IBA; IEA
- RPL27B (60S ribosomal protein eL27 RPL27B): part of, NAS PMID:9559554; IBA
- RDN5-5 (5S ribosomal RNA): part of, IDA PMID:16047201
- RPL20B (60S ribosomal protein eL20 RPL20B): part of, IDA PMID:23874617; IBA
- RPL42A (60S ribosomal protein eL42 RPL42A): part of, IDA PMID:11983894; IBA; IEA
- RPL26A (60S ribosomal protein uL24 RPL26A): part of, IDA PMID:18782943; IDA PMID:9672752; IBA
- RPL16B (60S ribosomal protein uL13 RPL16B): part of, IDA PMID:11983894; IBA; IEA
- RPL14B (60S ribosomal protein eL14 RPL14B): part of, IDA PMID:11983894; IBA
- RPL6A (60S ribosomal protein eL6 RPL6A): part of, IDA PMID:18782943; IBA
- RPL43B (60S ribosomal protein eL43 RPL43B): part of, IDA PMID:11983894; IBA
- RPL16A (60S ribosomal protein uL13 RPL16A): part of, IDA PMID:11983894; IBA; IEA
- RPL4A (60S ribosomal protein uL4 RPL4A): part of, IDA PMID:11983894; IBA
- RDN5-4 (5S ribosomal RNA): part of, IDA PMID:16047201
- RPL22B (60S ribosomal protein eL22 RPL22B): part of, IDA PMID:6814480; IEA
- RPL12B (60S ribosomal protein uL11 RPL12B): part of, IDA PMID:11983894; IBA; IEA
- RPL2A (60S ribosomal protein uL2 RPL2A): part of, IDA PMID:18782943; IBA; IEA
- RPL41B (60S ribosomal protein eL41 RPL41B): part of, IDA PMID:18782943
- RDN58-1 (5.8S ribosomal RNA): part of, TAS PMID:10690410
- RPL5 (60S ribosomal protein uL18 RPL5): part of, IPI PMID:10404161; IDA PMID:11983894; IBA
- RPP1A (ribosomal protein P1 RPP1A): part of, IDA PMID:22096102; IBA; IEA
- RPL43A (60S ribosomal protein eL43 RPL43A): part of, IDA PMID:11983894; IBA
- RPL9B (60S ribosomal protein uL6 RPL9B): part of, IDA PMID:18782943; IBA
- RPL9A (60S ribosomal protein uL6 RPL9A): part of, IDA PMID:18782943; IBA
- RPL18B (60S ribosomal protein eL18 RPL18B): part of, IDA PMID:11983894; IBA
- RPL24B (60S ribosomal protein eL24 RPL24B): is active in, IDA PMID:11983894 | part of, IDA PMID:11983894; IBA
- RPP1B (ribosomal protein P1 RPP1B): part of, IDA PMID:22096102; IBA; IEA
- RPL39 (60S ribosomal protein eL39 RPL39): part of, IPI PMID:10404161; IDA PMID:11983894; IBA
- RPL4B (60S ribosomal protein uL4 RPL4B): part of, IDA PMID:22096102; IBA
- RPL8B (60S ribosomal protein eL8 RPL8B): part of, IDA PMID:11983894; IBA; IEA
- RPP0 (60S ribosomal protein uL10 RPP0): part of, IPI PMID:10404161; IDA PMID:22096102; IBA
- RPL1B (60S ribosomal protein uL1 RPL1B): part of, IDA PMID:11983894; IBA
- RPL33B (60S ribosomal protein eL33 RPL33B): part of, IDA PMID:18782943; IBA
- RPL36B (60S ribosomal protein eL36 RPL36B): part of, IDA PMID:18782943; IBA
- RDN5-6 (5S ribosomal RNA): part of, IDA PMID:16047201
- RPL17B (60S ribosomal protein uL22 RPL17B): part of, IDA PMID:18782943; IBA
- RPL11A (60S ribosomal protein uL5 RPL11A): part of, IDA PMID:11983894; IBA
- RPL17A (60S ribosomal protein uL22 RPL17A): part of, IDA PMID:18782943; IBA
- RPL21A (60S ribosomal protein eL21 RPL21A): part of, IDA PMID:11983894; IBA
- RPL37B (60S ribosomal protein eL37 RPL37B): part of, IDA PMID:11983894; IBA
- RPP2A (ribosomal protein P2 RPP2A): part of, IDA PMID:22096102; IEA
- RPL40B (ubiquitin-60S ribosomal protein eL40 RPL40B fusion protein): part of, IDA PMID:22096102
- RPL34B (60S ribosomal protein eL34 RPL34B): part of, IDA PMID:11983894; IBA
